# congenital muscular dystrophy-dystroglycanopathy type A14

Organism: Danio rerio
Source: Alliance of Genome Resources disease annotations
Evidence codes: IEA electronic annotation

A congenital muscular dystrophy-dystroglycanopathy type A that has material basis in homozygous or compound heterozygous mutation in in GMPPB on 3p21.31.

Associated genes (1):
- gmppb (GDP-mannose pyrophosphorylase B): implicated via orthology, IEA based on GMPPB (Hsa)

Identifier: DOID:0111233
Synonyms: congenital muscular dystrophy-dystroglycanopathy A14; congenital muscular dystrophy-dystroglycanopathy with brain and eye anomalies type A14; MDDGA14; muscular dystrophy-dystroglycanopathy (congenital with brain and eye anomalies), Type A, 14; Walker-Warburg syndrome or muscle-eye-brain disease, GMPPB-related
Parent terms: is a congenital muscular dystrophy-dystroglycanopathy type A
